Organism: Saccharomyces cerevisiae S288C
Source: Saccharomyces Genome Database phenotype annotations

Genes whose perturbation gives this phenotype (1):
- SUC2 (beta-fructofuranosidase SUC2): null, classical genetics PMID:23104410

Phenotype: utilization of carbon source: decreased (inulin)
Parent terms: is a utilization of carbon source: decreased
